# PP-121

Organism: Homo sapiens
Source: DGIdb

Targets (12):
- HCK (HCK proto-oncogene, Src family tyrosine kinase): inhibitor; GuideToPharmacology
- PRKDC (protein kinase, DNA-activated, catalytic subunit): inhibitor; GuideToPharmacology
- PDGFRA (platelet derived growth factor receptor alpha): inhibitor; GuideToPharmacology
- KDR (kinase insert domain receptor): inhibitor; GuideToPharmacology
- PIK3CG (phosphatidylinositol-4,5-bisphosphate 3-kinase catalytic subunit gamma): inhibitor; GuideToPharmacology
- SRC (SRC proto-oncogene, non-receptor tyrosine kinase): inhibitor; GuideToPharmacology
- PIK3CA (phosphatidylinositol-4,5-bisphosphate 3-kinase catalytic subunit alpha): inhibitor; GuideToPharmacology
- ABL1 (ABL proto-oncogene 1, non-receptor tyrosine kinase): inhibitor; GuideToPharmacology
- EGFR (epidermal growth factor receptor): inhibitor; GuideToPharmacology
- PIK3CD (phosphatidylinositol-4,5-bisphosphate 3-kinase catalytic subunit delta): inhibitor; GuideToPharmacology
- PIK3CB (phosphatidylinositol-4,5-bisphosphate 3-kinase catalytic subunit beta): inhibitor; GuideToPharmacology
- MTOR (mechanistic target of rapamycin kinase): inhibitor; GuideToPharmacology
